fourth ventricle development
Danio rerio, ZFIN single-gene phenotypes, by affected structure or process

The process whose specific outcome is the progression of the fourth ventricle over time, from its formation to the mature structure. The fourth ventricle is an irregularly shaped cavity in the rhombencephalon, between the medulla oblongata, the pons, and the isthmus in front, and the cerebellum behind. It is continuous with the central canal of the cord below and with the cerebral aqueduct above, and through its lateral and median apertures it communicates with the subarachnoid space.

Identifier: GO:0021592
Parent terms: is a animal gross anatomical part developmental process; part of ventricular system development; part of hindbrain development
Aspect: biological process

Genes whose perturbation gives this phenotype (6):
- ctnna1 (catenin alpha 1): (process quality) ctnna1<ct3aGt> ZDB-PUB-140321-15
- foxl1 (forkhead box L1): (disrupted) WT + MO1-foxl1 ZDB-PUB-061222-15
- lmx1ba (LIM homeobox transcription factor 1, beta a): (disrupted) AB + MO1-lmx1ba ZDB-PUB-080209-8
- rfng (RFNG O-fucosylpeptide 3-beta-N-acetylglucosaminyltransferase): (disrupted) AB + MO1-rfng + MO2-rfng ZDB-PUB-080209-8
- slc2a2 (solute carrier family 2 member 2): (disrupted) AB/TL + MO1-slc2a2 ZDB-PUB-141009-5; (disrupted) AB/TL + MO3-slc2a2 ZDB-PUB-141009-5
- wnt1 (wingless-type MMTV integration site family, member 1): (disrupted) AB + MO1-wnt1 ZDB-PUB-080209-8
